Organism: Homo sapiens
Source: Harmonizome dataset GO Biological Process Annotations 2025
Set type: biological process
Association: gene-biological process associations from curated gene annotations
Measurement: association by literature curation

Genes (26):
- AGRN (agrin)
- CD53 (CD53 molecule)
- CORIN (corin, serine peptidase)
- DLG1 (discs large MAGUK scaffold protein 1)
- DNAJA3 (DnaJ heat shock protein family (Hsp40) member A3)
- DVL1 (dishevelled segment polarity protein 1)
- FLNA (filamin A)
- ITGA4 (integrin subunit alpha 4)
- ITGAL (integrin subunit alpha L)
- ITGB1BP1 (integrin subunit beta 1 binding protein 1)
- ITGB2 (integrin subunit beta 2)
- ITGB7 (integrin subunit beta 7)
- LRRC7 (leucine rich repeat containing 7)
- MADCAM1 (mucosal vascular addressin cell adhesion molecule 1)
- MAGI2 (membrane associated guanylate kinase, WW and PDZ domain containing 2)
- MPP2 (MAGUK p55 scaffold protein 2)
- MPP3 (MAGUK p55 scaffold protein 3)
- MUSK (muscle associated receptor tyrosine kinase)
- NLGN1 (neuroligin 1)
- NRXN1 (neurexin 1)
- NRXN2 (neurexin 2)
- PICK1 (protein interacting with PRKCA 1)
- PIGR (polymeric immunoglobulin receptor)
- PTN (pleiotrophin)
- SCRIB (scribble planar cell polarity protein)
- THY1 (Thy-1 cell surface antigen)

Gene list: receptor clustering
The receptor metabolic process that results in grouping of a set of receptors at a cellular location, often to amplify the sensitivity of a signaling response. (Gene Ontology, GO_0043113)
Link: http://amigo.geneontology.org/amigo/term/GO:0043113
